# Cancer stem cell, Undefined, Melanoma

Organism: Homo sapiens
Source: CellMarker 2.0
Tissue: Undefined
Condition: Melanoma

Marker genes (10):
- Nestin: company (PMID )
- NGFR (nerve growth factor receptor): reported as CD271; company (PMID ); review (PMID 21075331, 21125672)
- CD2 (CD2 molecule): review (PMID 27866420)
- ABCB5 (ATP binding cassette subfamily B member 5): company (PMID ); review (PMID 21075331, 27866420)
- EZH2 (enhancer of zeste 2 polycomb repressive complex 2 subunit): experiment (PMID 26693692)
- ALCAM (activated leukocyte cell adhesion molecule): reported as CD166; company (PMID )
- KDM5B (lysine demethylase 5B): reported as JARID1B; review (PMID 21125672)
- PROM1 (prominin 1): reported as CD133; company (PMID ); review (PMID 21075331, 27866420)
- MS4A1 (membrane spanning 4-domains A1): reported as CD20; company (PMID ); experiment (PMID 26611661); review (PMID 21075331)
- ABCG2 (ATP binding cassette subfamily G member 2 (JR blood group)): company (PMID )

Papers: Stem cells in normal development and cancer. Progress in molecular biology and translational science 2010 (PMID 21075331) | Cancer stem cells: problems for therapy?. The Journal of pathology 2010 (PMID 21125672) | Novel approach to target cancer stem cells for therapy. Medical hypotheses 2015 (PMID 26611661) | The Ezh2 polycomb group protein drives an aggressive phenotype in melanoma cancer stem cells and is a target of diet derived sulforaphane. Molecular carcinogenesis 2015 (PMID 26693692) | Cancer stem cell-targeted therapeutics and delivery strategies. Expert opinion on drug delivery 2016 (PMID 27866420)
